# ischemic neuropathy

Organism: Homo sapiens
Source: Harmonizome dataset DISEASES Text-mining Gene-Disease Association Evidence Scores
Set type: disease
Association: gene-disease associations from automated text-mining of biomedical literature
Measurement: association by text-mining

Genes (9):
- COIL (coilin)
- NGF (nerve growth factor)
- LYZ (lysozyme)
- ATP12A (ATPase H+/K+ transporting non-gastric alpha2 subunit)
- ATP4A (ATPase H+/K+ transporting subunit alpha)
- CRP (C-reactive protein)
- PCNA (proliferating cell nuclear antigen)
- VEGFA (vascular endothelial growth factor A)
- F2 (coagulation factor II, thrombin)
